Organism: Mus musculus
Source: MSigDB 2026.2.Mm, BioCarta pathways

Members (7):
Cdk5, Cdk5r1, Dab1, Fyn, Lrp8, Reln, Vldlr

Gene list: BIOCARTA_REELIN_PATHWAY
Reelin Signaling Pathway
